Organism: Homo sapiens
Source: Enrichr library Rummagene transcription factors
Set type: gene sets mined from supplementary tables of open-access papers
Resource: https://rummagene.com/

Genes (33):
LETM2, LSM1, ADAM9, RAB11FIP1, ADRB3, BAG4, UNC5D, PLEKHA2, ADGRA2, DUSP26, TTI2, BRF2, ASH2L, RNF122, ZNF703, DDHD2, EIF4EBP1, PLPP5, KCNU1, PLPBP, MAK16, ERLIN2, WRN, STAR, FGFR1,
NRG1, TACC1, TM2D2, NSD3, POFUT3, HTRA4, PURG, GOT1L1

Gene list: PMC3348545-NIHMS263168-supplement-3.pdf-188-PURG PURG
Study: PMC3348545
